Organism: Homo sapiens
Source: Probes & Drugs

Targets (22):
- MRDA: inhibitor; drug target
- IL2 (interleukin 2): inhibitor
- FFP: biochemical pActivity 4.35
- TDP1 (tyrosyl-DNA phosphodiesterase 1): biochemical pActivity 4.3
- PTGS2 (prostaglandin-endoperoxide synthase 2): biochemical pActivity 4.12
- MAPT (microtubule associated protein tau): biochemical pActivity 4.75
- LMNA (lamin A/C): biochemical pActivity 6.48
- MRCA: inhibitor; drug target
- FTSI: inhibitor; drug target
- DACC: inhibitor; drug target
- ABCC4 (ATP binding cassette subfamily C member 4 (PEL blood group)): cellular pActivity 4.27
- IL15 (interleukin 15): inhibitor
- MRCB: inhibitor; drug target
- DACB: inhibitor; drug target
- PON1 (paraoxonase 1): inhibitor
- SLC22A11 (solute carrier family 22 member 11): cellular pActivity 5.76
- PBPC: inhibitor
- SLC22A8 (solute carrier family 22 member 8): cellular pActivity 6.26
- DACA: inhibitor; drug target
- FBXO3 (F-box protein 3): biochemical pActivity 4.78
- TGR: biochemical pActivity 4.5
- SLC22A6 (solute carrier family 22 member 6): cellular pActivity 6.75

Compound: CEFAZOLIN
